# TG(22:5(7Z,10Z,13Z,16Z,19Z)/14:1(9Z)/22:6(4Z,7Z,10Z,13Z,16Z,19Z))

Organism: Homo sapiens
Source: Harmonizome dataset HMDB Metabolites of Enzymes
Set type: metabolite
Association: protein-metabolite associations by manual literature curation
Measurement: association by literature curation

Genes (34):
- LIPC (lipase C, hepatic type)
- PNLIP (pancreatic lipase)
- LIPA (lipase A, lysosomal acid type)
- PLB1 (phospholipase B1)
- P4HB (prolyl 4-hydroxylase subunit beta)
- CETP (cholesteryl ester transfer protein)
- DGAT1 (diacylglycerol O-acyltransferase 1)
- CPT1A (carnitine palmitoyltransferase 1A)
- PNPLA4 (patatin like domain 4, phospholipase and triacylglycerol lipase)
- APOA5 (apolipoprotein A5)
- LPL (lipoprotein lipase)
- CEL (carboxyl ester lipase)
- CPT1B (carnitine palmitoyltransferase 1B)
- APOB (apolipoprotein B)
- APOA4 (apolipoprotein A4)
- DGAT2 (diacylglycerol O-acyltransferase 2)
- PNLIPRP2 (pancreatic lipase related protein 2 (gene/pseudogene))
- LIPG (lipase G, endothelial type)
- SLC27A1 (solute carrier family 27 member 1)
- CPT2 (carnitine palmitoyltransferase 2)
- CES1 (carboxylesterase 1)
- APOA1 (apolipoprotein A1)
- MOGAT3 (monoacylglycerol O-acyltransferase 3)
- MOGAT1 (monoacylglycerol O-acyltransferase 1)
- MOGAT2 (monoacylglycerol O-acyltransferase 2)
- PNPLA3 (patatin like domain 3, 1-acylglycerol-3-phosphate O-acyltransferase)
- MTTP (microsomal triglyceride transfer protein)
- APOE (apolipoprotein E)
- MGLL (monoglyceride lipase)
- LIPE (lipase E, hormone sensitive type)
- LIPF (lipase F, gastric type)
- PNLIPRP1 (pancreatic lipase related protein 1)
- CD36 (CD36 molecule (CD36 blood group))
- APOC3 (apolipoprotein C3)

Link: http://www.hmdb.ca/metabolites/HMDB55826
